Gene list: PMC4637303-oncotarget-06-19528-s004.xlsx-g1s Down txt-G1 S ogfod1KD Downregulated Genes
Species: Homo sapiens
Database: Enrichr library Rummagene signatures
Study: PMC4637303
Set type: gene sets mined from supplementary tables of open-access papers
Resource: https://rummagene.com/

Labelled down (32):
PCNA MASTL CENPU CROT UHRF1 UNG MCM10 SMARCA2 ATAD2 MCM6 E2F2 MCM4 TCF19 DONSON HELLS SDC1 PTP4A1 IRX3 DUT EXO1 MCM2 CHAF1B CHD9 SLC7A2 TCEAL9
CDC25A CDT1 SHMT1 CCNE2 PRKCE MCM3 BARD1
